Organism: Rattus norvegicus
Source: Rat Genome Database disease ontology annotations
Evidence codes: IEP expression pattern; ISO sequence orthology

Genes annotated directly (6):
- Fas (Fas cell surface death receptor): ISO PMID:9112408
- Fto (FTO, alpha-ketoglutarate dependent dioxygenase): IEP PMID:31923814
- Ireb2 (iron responsive element binding protein 2): treatment, IEP PMID:39565397
- Gsr (glutathione-disulfide reductase): treatment, IEP PMID:25446862
- G6pd (glucose-6-phosphate dehydrogenase): treatment, IEP PMID:25446862
- Cyp2e1 (cytochrome P450, family 2, subfamily e, polypeptide 1): treatment, IEP PMID:27130490

Disease: Testicular Injury
Damage inflicted on a testicle as the direct or indirect result of an external force or agent.
Identifier: DOID:9006411
Synonyms: testicular injuries; testis injuries; testis injury
Parent terms: is a testicular disease; is a Wounds and Injuries
